# CSL-Notch-Mastermind transcription factor complex

Organism: Gallus gallus
Source: Gene Ontology annotations
Aspect: cellular component
Evidence codes: IEA electronic annotation

A DNA-binding transcription factor complex consisting of CSL and mastermind proteins in complex with the cleaved, intracellular domain of Notch. It is required for both repression and activation of Notch target genes.

Genes annotated directly (3):
- MAML1 (mastermind like transcriptional coactivator 1): part of, IEA
- NOTCH1 (notch 1): part of, IEA
- RBPJ (recombination signal binding protein for immunoglobulin kappa J region): part of, IEA

Identifier: GO:1990433
Synonyms: CSL-NotchIC-MASTERMIND complex
Parent terms: is a RNA polymerase II transcription regulator complex
